regulation of oligodendrocyte differentiation (GO:0048713)
Homo sapiens, miEAA, GO Annotations indirect mature

microRNAs (64):
hsa-miR-126-3p hsa-miR-519c-3p hsa-miR-20a-3p hsa-miR-3191-5p hsa-miR-6807-3p hsa-miR-93-5p hsa-miR-8076 hsa-miR-4516 hsa-miR-130b-3p hsa-miR-4273 hsa-miR-3529-3p hsa-miR-4743-3p hsa-miR-4531 hsa-miR-3606-3p hsa-miR-32-5p hsa-miR-138-5p hsa-miR-4635 hsa-miR-4652-3p hsa-miR-4434 hsa-miR-186-3p hsa-miR-4694-3p hsa-miR-4698 hsa-miR-3065-5p hsa-miR-5703 hsa-miR-335-5p
hsa-miR-5579-5p hsa-miR-17-5p hsa-miR-193b-3p hsa-miR-649 hsa-miR-548c-3p hsa-miR-124-3p hsa-miR-4729 hsa-miR-584-5p hsa-miR-4677-5p hsa-miR-576-5p hsa-miR-519a-3p hsa-miR-605-3p hsa-miR-513c-3p hsa-miR-20b-5p hsa-miR-548ah-5p hsa-miR-526b-3p hsa-miR-329-3p hsa-miR-8485 hsa-miR-106a-5p hsa-miR-6739-3p hsa-miR-217-5p hsa-miR-7156-5p hsa-miR-20a-5p hsa-miR-218-5p hsa-miR-519d-3p
hsa-miR-1468-3p hsa-miR-34a-5p hsa-miR-106b-5p hsa-miR-98-5p hsa-miR-3609 hsa-miR-513a-3p hsa-miR-126-5p hsa-miR-5583-3p hsa-miR-6769a-3p hsa-miR-519b-3p hsa-miR-7159-5p hsa-miR-362-3p hsa-miR-3688-3p hsa-miR-4796-3p
